immunodeficiency 39
Mus musculus, Alliance of Genome Resources disease annotations

A primary immunodeficiency disease characterized by impaired interferon I and III production in response to influenza virus infection that has material basis in homozygous or compond heterozygous mutation in the IRF7 gene on chromosome 11p15.5.

Identifier: DOID:0111969
Synonyms: IMD39; IRF7-RELATED CONDITION
Parent terms: is a autosomal dominant disease; is a primary immunodeficiency disease
Evidence codes: IEA electronic annotation

Associated genes (1):
- Irf7 (interferon regulatory factor 7): implicated via orthology, IEA based on IRF7 (Hsa)
